cerebellar ataxia, brain abnormalities, and cardiac conduction defects
Homo sapiens, GenCC gene-disease validity submissions

Identifier: MONDO:0859200

Genes (1):
- EXOSC5 (exosome component 5): strong (autosomal recessive, Labcorp Genetics (formerly Invitae)) PMID:29302074 PMID:30950035; strong (autosomal recessive, PanelApp Australia) PMID:29302074 PMID:32504085; supportive (autosomal recessive, Orphanet) PMID:30950035 PMID:32504085
